inhibin binding
Bos taurus, Gene Ontology annotations

Binding to an inhibin monomer, any of the polypeptides that combine to form activin and inhibin dimers.

Identifier: GO:0034711
Synonyms: inhibin monomer binding
Parent terms: is a protein binding
Aspect: molecular function
Evidence codes: IEA electronic annotation

Genes annotated directly (1):
- ACVR1B (activin A receptor type 1B): enables, IEA
